# heart process (GO:0003015)

Organism: Drosophila melanogaster
Source: FlyEnrichr library GO Biological Process 2018
Set type: genes annotated to a Gene Ontology biological process

Genes (17):
- mid (midline)
- ru (roughoid)
- wupA (wings up A)
- loco (locomotion defects)
- cora (coracle)
- Scgdelta (Sarcoglycan delta)
- RyR (Ryanodine receptor)
- Nrx-IV (Neurexin IV)
- Ggamma1 (G protein gamma subunit 1)
- spi (spitz)
- CG43324 (uncharacterized protein)
- H15 (H15)
- SERCA (Sarco/endoplasmic reticulum Ca(2+)-ATPase)
- sinu (sinuous)
- wry (weary)
- Egfr (Epidermal growth factor receptor)
- pnr (pannier)
